positive regulation of growth
Gallus gallus, Gene Ontology annotations

Any process that activates or increases the rate or extent of growth, the increase in size or mass of all or part of an organism.

Identifier: GO:0045927
Synonyms: up regulation of growth; up-regulation of growth; upregulation of growth
Parent terms: is a regulation of growth; is a positive regulation of biological process
Regulates: positively regulates growth
Child terms with annotated genes: positive regulation of cell growth (59); positive regulation of growth rate (1); positive regulation of developmental growth (57)
Aspect: biological process
Evidence codes: IEA electronic annotation

Genes annotated directly (3):
- PPM1F (protein phosphatase, Mg2+/Mn2+ dependent 1F): involved in, IEA
- WFS1 (wolframin ER transmembrane glycoprotein): involved in, IEA
- ZPR1 (ZPR1 zinc finger): involved in, IEA

Further genes annotated to more specific terms (88):
- A0A8V0ZS95
- ACACB (acetyl-CoA carboxylase beta)
- ADAM10 (ADAM metallopeptidase domain 10)
- ADAM17 (ADAM metallopeptidase domain 17)
- AGR2 (anterior gradient 2, protein disulphide isomerase family member)
- AGRN (agrin)
- BMP10 (bone morphogenetic protein 10)
- BMPR1A (bone morphogenetic protein receptor type 1A)
- BMPR2 (bone morphogenetic protein receptor type 2)
- BRAT1 (BRCA1 associated ATM activator 1)
- CAPN3 (calpain 3)
- CD36 (CD36 molecule)
- CDC42 (cell division cycle 42)
- CDH2 (cadherin 2)
- CDKN2AIP (CDKN2A interacting protein)
- CEP43 (centrosomal protein 43)
- CPNE9 (copine family member 9)
- DDX49 (DEAD-box helicase 49)
- DLL1 (delta like canonical Notch ligand 1)
- DSCAM (DS cell adhesion molecule)
- EFNA5 (ephrin A5)
- EGFR (epidermal growth factor receptor)
- EIF4G1 (eukaryotic translation initiation factor 4 gamma 1)
- EIF4G2 (eukaryotic translation initiation factor 4 gamma 2)
- ERBB2 (erb-b2 receptor tyrosine kinase 2)
- ERBB4 (erb-b2 receptor tyrosine kinase 4)
- EXOSC2 (exosome component 2)
- GHR (growth hormone receptor)
- GHRHR (growth hormone releasing hormone receptor)
- GHSR (growth hormone secretagogue receptor)
- GLI1 (GLI family zinc finger 1)
- GOLGA4 (golgin A4)
- HDGFRP2 (hepatoma-derived growth factor-related protein 2)
- HYAL1 (hyaluronoglucosaminidase 1)
- IGF1 (insulin like growth factor 1)
- IGF2 (insulin like growth factor 2)
- INO80 (INO80 complex subunit)
- INSR (insulin receptor)
- ISLR (immunoglobulin superfamily containing leucine rich repeat)
- ISLR2 (immunoglobulin superfamily containing leucine rich repeat 2)
- ITSN2 (intersectin 2)
- JUP (junction plakoglobin)
- KLHL22 (kelch like family member 22)
- LGI1 (leucine rich glioma inactivated 1)
- LOC101748755 (copine-5-like)
- MAP3K13 (mitogen-activated protein kinase kinase kinase 13)
- MAPK3 (mitogen-activated protein kinase 3)
- MTPN (myotrophin)
- MUL1 (mitochondrial E3 ubiquitin protein ligase 1)
- NOTCH1 (notch 1)
- NTN1 (netrin 1)
- NTRK2 (neurotrophic receptor tyrosine kinase 2)
- PABIR1 (PABIR family member 3)
- PARK2 (parkin RBR E3 ubiquitin protein ligase)
- PIM1 (Pim-1 proto-oncogene, serine/threonine kinase)
- PLCB1 (phospholipase C beta 1)
- POU4F2 (POU class 4 homeobox 2)
- PROX1 (prospero homeobox 1)
- PSMD10 (proteasome 26S subunit, non-ATPase 10)
- RASAL1 (RAS protein activator like 1)
- RBPJ (recombination signal binding protein for immunoglobulin kappa J region)
- RFTN1 (raftlin, lipid raft linker 1)
- RIMS1 (regulating synaptic membrane exocytosis 1)
- RPTOR (regulatory associated protein of MTOR complex 1)
- SDCBP (syndecan binding protein)
- SEMA4D (semaphorin 4D)
- SEMA7A (semaphorin 7A)
- SFN (stratifin)
- SFRP1 (secreted frizzled related protein 1)
- SFRP2 (secreted frizzled related protein 2)
- SH3PXD2B (SH3 and PX domains 2B)
- SLC25A33 (solute carrier family 25 member 33)
- SMO (smoothened, frizzled class receptor)
- SUPV3L1 (Suv3 like RNA helicase)
- SYT17 (synaptotagmin 17)
- SYT4 (synaptotagmin 4)
- TBX2 (T-box transcription factor 2)
- TBX20 (T-box 20)
- TGFB2 (transforming growth factor beta 2)
- TRIM32 (tripartite motif containing 32)
- TRPV2 (transient receptor potential cation channel subfamily V member 2)
- TWF2 (twinfilin actin binding protein 2)
- VIL1 (villin 1)
- VIM (vimentin)
- YAP1 (Yes associated protein 1)
- ZFPM2 (zinc finger protein, FOG family member 2)
- ZFYVE27 (zinc finger FYVE-type containing 27)
- ZNF639 (zinc finger protein 639)
